# Essential Hypertension

Organism: Homo sapiens
Source: Comparative Toxicogenomics Database

Marker or mechanism genes (24):
- ADD1 (adducin 1): OMIM 145500
- AGTR1 (angiotensin II receptor type 1): OMIM 145500
- AIF1 (allograft inflammatory factor 1): PMID 34453990
- ATP1B1 (ATPase Na+/K+ transporting subunit beta 1): OMIM 145500
- CALY (calcyon neuron specific vesicular protein): PMID 30753204
- CYBA (cytochrome b-245 alpha chain): PMID 34453990
- CYBB (cytochrome b-245 beta chain): PMID 34453990
- CYP3A5 (cytochrome P450 family 3 subfamily A member 5): OMIM 145500
- ECE1 (endothelin converting enzyme 1): OMIM 145500
- FFAR2 (free fatty acid receptor 2): PMID 34453990
- FFAR3 (free fatty acid receptor 3): PMID 34453990
- GNB3 (G protein subunit beta 3): OMIM 145500
- HCAR3 (hydroxycarboxylic acid receptor 3): PMID 34453990
- HMGB1 (high mobility group box 1): PMID 34453990
- IL1B (interleukin 1 beta): PMID 34453990
- NCF1 (neutrophil cytosolic factor 1): PMID 34453990
- OCLN (occludin): PMID 34453990
- PTGIS (prostaglandin I2 synthase): OMIM 145500
- RGS5 (regulator of G protein signaling 5): OMIM 145500
- TH (tyrosine hydroxylase): PMID 34453990
- TJP1 (tight junction protein 1): PMID 34453990
- TLR2 (toll like receptor 2): PMID 34453990
- TLR4 (toll like receptor 4): PMID 34453990
- TNF (tumor necrosis factor): PMID 34453990

Identifier: MESH:D000075222
